Kinase: MAP3K6 (mitogen-activated protein kinase kinase kinase 6)
Species: Homo sapiens
Database: KEA3, PhosphoSitePlus 2021 library
Content: substrates from PhosphoSitePlus

Substrates (3):
- MAP3K6 (mitogen-activated protein kinase kinase kinase 6)
- MAPK14 (mitogen-activated protein kinase 14)
- MAPK8 (mitogen-activated protein kinase 8)
